# nuclear pore

Organism: Aspergillus nidulans FGSC A4
Source: Gene Ontology annotations
Aspect: cellular component
Evidence codes: IBA biological aspect of ancestor; IDA direct assay; IEA electronic annotation

A protein complex providing a discrete opening in the nuclear envelope of a eukaryotic cell, where the inner and outer nuclear membranes are joined.

Genes annotated directly (8):
- ANIA_00696 (coiled-coil domain-containing protein MAD1): part of, IDA PMID:19225157; IDA PMID:21642954
- ANIA_02511 (spindle checkpoint protein MAD2): part of, IDA PMID:19225157; IDA PMID:21642954
- ANIA_03454 (protein pom152): part of, IDA PMID:15556859
- ANIA_04293 (protein nup133): part of, IDA PMID:15556859; IEA
- ANIA_04417 (protein ndc1): part of, IDA PMID:16987955; IEA
- ANIA_06738 (protein nup170): part of, IDA PMID:16987955; IEA
- ANIA_09109 (protein nup85): part of, IDA PMID:16987955; IEA
- sec13 (GTPase-activating protein SEC13): part of, IDA PMID:16987955; IEA

Genes annotated directly: part of, IBA (7):
- ANIA_05482 (Ran GTPase)
- ANIA_10754 (ATP-dependent 3'-5' DNA helicase)
- sonA (protein sonA)
- ANIA_05499 (protein mlp1)
- los1
- ANIA_00084 (Ran GTPase-binding protein YRB1)
- ANIA_02086 (FG-nucleoporin NUP159)

Genes annotated directly: part of, IEA (10):
- ANIA_10002 (nuclear pore complex Nup192/Nup205 family protein)
- ANIA_10112 (nucleoporin)
- ANIA_05627 (protein sonB)
- ANIA_01190 (protein nup84)
- dbp5 (ATP-dependent RNA helicase DBP5)
- ANIA_05889 (protein seh1)
- ANIA_01157 (protein gle1)
- nudG (dynein light chain nudG)
- ANIA_01064 (protein nup57)
- ANIA_04499 (protein nsp1)

Genes annotated directly: part of, IBA; IEA (4):
ANIA_02431 ANIA_06143 nic96 ANIA_01238

Further genes annotated to more specific terms (3):
ntf2, ANIA_03864, ANIA_11123

Identifier: GO:0005643
Synonyms: NPC; nuclear pore complex; nucleopore
Parent terms: is a nuclear protein-containing complex; part of nuclear envelope
Child terms with annotated genes: nuclear pore outer ring (5); nuclear pore inner ring (3); nuclear pore central transport channel (4); nuclear pore cytoplasmic filaments (3); nuclear pore transmembrane ring (3)
